Dmrt3 (doublesex and mab-3 related transcription factor 3)
Mus musculus, DoRothEA, low-confidence levels D and E

Confidence scale: A (highest, curated) to E (lowest, predicted from motifs or co-expression)

Confidence E, positive mode of regulation (464):
1110004F10Rik, 2310061I04Rik, 3110001I22Rik, 4930522H14Rik, 9330159F19Rik, Abca12, Abca13, Abi2, Abt1, Acsm2, Acsm3, Adam10, Adam29, Adamts19, Adap1, Adcy2, Adgrl4, Adra2a, Aldh7a1, Alox12, Alpk1, Ankrd52, Arhgap21, Arhgap25, Arhgap42,
Arhgef28, Arid1a, Arl14epl, Armc1, Asb10, Asb4, Asns, Asph, Atad2b, Atad5, Atp11c, Atp12a, Avpr1a, Awat2, AY761185, Baat, Bag3, Batf2, Bdh1, Bmal2, Bmx, Bpifa1, Bpifa5, Bpifb2, Btaf1,
Btbd8, C1qtnf9, Ca1, Cacna1c, Cage1, Canx, Capns2, Cast, Cc2d2a, Ccdc158, Ccdc169, Ccdc66, Ccm2l, Ccne2, Ccser1, Cd207, Cd34, Cd53, Cdh18, Cenpb, Cep97, Cfap45, Cfap61, Chga, Chi3l1,
Chmp1b, Chmp7, Chn1, Cibar1, Cimap1d, Clec4d, Clrn1, Clstn2, Cntnap3, Coil, Col6a3, Colgalt2, Cop1, Cpe, Cpeb1, Cpm, Cpne3, Crls1, Crnkl1, Csn3, Cst9, Cstdc2, Ctdspl2, Cul9, Cyp26b1,
Cyp2c55, Cyp4f14, Cyp4f15, Cyp4f40, Cyth4, Dapk3, Dcaf6, Dcc, Ddb1, Defa17, Defa2, Defa20, Defa21, Defa22, Defa23, Defa24, Defa25, Defa26, Defa27, Defa28, Defa29, Defa3, Defa30, Defa31, Defa32,
Defa33, Defa34, Defa35, Defa36, Defa37, Defa38, Defa39, Defa40, Defa41, Defa42, Defa43, Defa5, Defb13, Defb23, Dennd2b, Dhrs11, Dhx32, Dlx5, Dlx6, Dmd, Dmrt1, Dmrt2, Dnajb13, Dnajc28, Dock11,
Donson, Dop1b, Dpy19l3, Dpy19l4, Dram1, Drg1, Dyrk4, Dzip3, Ebf2, Ect2, Egflam, Eml5, Emx2, Enox1, Ephx4, Erc2, Esam, Fam217a, Fbxw7, Fcrl1, Fezf2, Fgd3, Fhl2, Fkbp15, Frmd6,
Fryl, Galnt17, Gck, Gcnt1, Get1, Gng10, Golt1b, Gss, Gtsf1l, Gypc, H2-Q5, H2-T13, Hars1, Hcrtr2, Heatr6, Helz, Herc4, Hmgcs2, Hoxb9, Hoxc11, Hoxc13, Hoxd10, Hoxd13, Hrg, Hsfy2,
Htr2b, Ibtk, Igip, Il10rb, Il18rap, Il1f9, Inpp4b, Insm1, Ints13, Irag1, Irf2bpl, Ivns1abp, Jup, Kank1, Kcna5, Kcnip4, Kcnma1, Kiz, Klhl12, Klhl4, Krt1, Krt32, Krt82, Krtap1-5, Krtap3-2,
Krtap3-3, Krtap4-7, Krtap5-2, Krtap8-1, Lamtor1, Lhx6, Lig1, Limch1, Lrit3, Lrp1, Lrrc49, Lsm12, Map10, Map3k13, Map3k8, Map4k4, Mapk8, Mbnl1, Mcoln3, Mecom, Med24, Mef2b, Meiob, Mier3, Mims1,
Mmp8, Mns1, Mon1a, Morn5, Mro, Mroh2a, Mtdh, Mtmr11, Muc4, Mycbp2, Myh7b, Myo16, Mypn, Myzap, Nadsyn1, Natd1, Ncapg2, Nek4, Neto1, Nkd2, Nlgn3, Nlrc5, Nol4, Notch2, Notch3,
Nr0b1, Nrcam, Nrg1, Ntf3, Nudt12, Nup43, Olig1, Or13c9, Or13d1, Or2a14, Or2a25, Or2a54, Or2a56, Or51f1, Or51f1d, Or51f1e, Or5j3, Or5k15, Or5k16, Or5k17, Or5p57, Or5p80, Or5t17, Or5t5, Or5t9,
Osbpl10, Osr2, Otop2, Otor, Otud7b, Oxr1, P2ry12, Pam, Pcdh15, Pcdh9, Pcdhga8, Pcdhgb4, Pde1a, Pde4dip, Pgr, Phactr3, Phf3, Pi4k2b, Pik3c2g, Pitx1, Pkn2, Pla2g5, Plekha1, Pmm2, Pnlip,
Poli, Pphln1, Ppp1r21, Prkci, Prrx1, Ptma, Qser1, Rack1, Rai2, Rangap1, Rarb, Rarres1, Resp18, Rflna, Rims1, Rmnd5b, Rnf111, Rnf217, Rnls, Rpgrip1, Rpl10l, Rsf1, Rsrp1, Rubcn, Rufy3,
Sacs, Sall3, Scamp1, Scart1, Scgb2a2, Selenop, Semg1, Sepsecs, Septin10, Serpine3, Sh2b3, Shox2, Six6, Skap2, Slc1a6, Slc23a2, Slc24a4, Slc25a31, Slc25a38, Slc36a1, Smad7, Smarce1, Smcr8, Smlr1, Sohlh2,
Sorbs2, Spaca1, Spata16, Spata31d1a, Spata31d1b, Spata31d1c, Spata31d1d, Spef2, Spink14, Spmip9, Ssmem1, Ssx2ip, St3gal3, St7, Stat4, Sting1, Stk3, Sulf1, Suox, Svs3a, Svs3b, Sybu, Syk, Synrg, Syt14,
Sytl4, Tanc1, Tango6, Tas2r120, Tas2r136, Tas2r137, Tbck, Tbr1, Tbx18, Tc2n, Tcf4, Tex10, Tex46, Tex56, Tex9, Tgfbr3, Tgm7, Tiam2, Timd4, Tle3, Tlr6, Tmem106b, Tmem232, Tmprss11f, Tmtc1,
Tnfrsf21, Tnik, Tpk1, Tpo, Tpte, Trappc8, Trpv4, Trpv6, Tspan1, Ttc3, Txnrd1, Ulbp1, Unc80, Unc93a, Unc93a2, Usp33, Uty, Vps13c, Vps33a, Vps33b, Vps45, Wdfy4, Ybx3, Yif1b, Zcchc3,
Zfp202, Zfp219, Zfp322a, Zfp329, Zfp354a, Zfp449, Zfp598, Zfp638, Zfp839, Zfr, Zmat1, Zmym2, Zp1, Zscan22
